Organism: Homo sapiens
Source: Harmonizome dataset DrugBank Drug Targets
Set type: drug
Association: protein-drug associations by manual literature curation
Measurement: association by literature curation

Genes (15):
C1QA, C1QB, C1QC, C1R, C1S, FCGR1A, FCGR2A, FCGR2B, FCGR2C, FCGR3A, FCGR3B, LTA, PTGS2, TNF, TNFRSF1B

Set: Etanercept
Link: http://www.drugbank.ca/drugs/DB00005
